Organism: Mus musculus
Source: Enrichr library Allen Brain Atlas 10x scRNA 2021
Set type: marker genes of a cell type
Resource: https://portal.brain-map.org/

Up-regulated or higher (16):
Pcca Arhgap18 Gm16083 Spats2l Lrrtm1 Elapor2 9630002D21Rik Pard3b Shroom2 Enho Cited2 Sh3kbp1 BC030500 St8sia4 GM28285 Ifitm10

Down-regulated or lower (11):
C1ql3 Camk4 Dpp10 Entrep2 Itpr1 Nefl Nell2 Pde1a Rbfox3 Sox5 Sox6

Gene list: Mouse 73 Sst
